Organism: Candida dubliniensis CD36
Source: Gene Ontology annotations
Aspect: molecular function
Evidence codes: IEA electronic annotation

Genes annotated directly (1):
- CD36_10410: enables, IEA

GO term: acireductone dioxygenase [iron(II)-requiring] activity
Catalysis of the reaction: 1,2-dihydroxy-5-(methylthio)pent-1-en-3-one + O2 = 4-methylthio-2-oxobutanoate + formate + H+.
Identifier: GO:0010309
Synonyms: 1,2-dihydroxy-3-keto-5-methylthiopentene dioxygenase activity; acireductone dioxygenase (Fe2+-requiring) activity
Parent terms: is a oxidoreductase activity, acting on single donors with incorporation of molecular oxygen, incorporation of two atoms of oxygen
